microRNA set: RN7SL770P
Species: Homo sapiens
Database: miEAA, NPInter mature

microRNAs (3):
hsa-miR-6866-3p, hsa-miR-154-3p, hsa-miR-582-3p
